lateral floor plate
Danio rerio, FishEnrichr library Phenotype GeneRIF

Set type: genes linked to the term through PubMed papers that mention both

Genes (10):
col12a1a, tbxta, gata2b, tbx16, dmd, hand2, cdkl1, dtnba, fgf8a, ndr2
